PD228571
Homo sapiens, Probes & Drugs

Targets (9):
- ALDH1A1 (aldehyde dehydrogenase 1 family member A1): biochemical pActivity 6.1
- AMPC: biochemical pActivity 4.0
- KMT2A (lysine methyltransferase 2A): biochemical pActivity 4.3
- MAPT (microtubule associated protein tau): biochemical pActivity 4.97
- MEN1 (menin 1): biochemical pActivity 6.1
- RORC (RAR related orphan receptor C): biochemical pActivity 5.03
- S1PR1 (sphingosine-1-phosphate receptor 1): biochemical pActivity 5.43
- S1PR4 (sphingosine-1-phosphate receptor 4): cellular pActivity 5.88
- TGR: biochemical pActivity 5.0
